Structure: adrenal gland (part 4 of 5)
Species: Mus musculus
Database: Alliance of Genome Resources curated wild-type expression
Identifier: EMAPA:18426
Parent terms: is a endocrine gland
Child terms with annotated genes: adrenal cortex (149); adrenal medulla (233); adrenal gland capsule (1); adrenal gland X zone (2); nasal gland (24)
Aspect: anatomical structure

Genes expressed here, continued:
- Nrk (Nik related kinase): (TS22, RNA in situ) PMID:14681479
- Nrsn1: (TS28, knock-in reporter) PMID:24194600
- Nrxn1: (TS28, knock-in reporter) PMID:24194600
- Nsd3: (TS28, knock-in reporter) PMID:24194600
- Nsdhl: (TS22, immunohistochemistry) PMID:19631568; (TS22, RNA in situ) PMID:14681479; 2 more
- Nsf: (TS28, knock-in reporter) PMID:24194600; (TS26, western) PMID:15920476; 1 more
- Nsg1: (TS28, knock-in reporter) PMID:24194600
- Nsun5: (TS28, knock-in reporter) PMID:24194600
- Nsun7: (TS28, knock-in reporter) PMID:24194600
- Nt5e: (TS28, RT-PCR)
- Nt5m: (TS22, RNA in situ) PMID:14681479
- Ntan1: (TS28, RT-PCR)
- Ntaq1: (TS28, knock-in reporter) PMID:24194600
- Ntn4: (TS28, knock-in reporter) PMID:24194600
- Ntrk3: (TS23, RNA in situ) PMID:8223273; (TS22, RNA in situ) PMID:14681479; 1 more
- Nub1: (TS28, knock-in reporter) PMID:24194600
- Nudc: (TS22, RNA in situ) PMID:14681479
- Nudt13: (TS28, knock-in reporter) PMID:24194600
- Nudt14: (TS28, knock-in reporter) PMID:24194600
- Nudt21: (TS22, RNA in situ) PMID:14681479
- Nudt5: (TS28, knock-in reporter) PMID:24194600
- Nuf2: (TS22, RNA in situ) PMID:14681479
- Nup37: (TS28, knock-in reporter) PMID:24194600
- Nup62: (TS28, knock-in reporter) PMID:24194600
- Nutf2: (TS27, RT-PCR) PMID:15537664; (TS28, RT-PCR) PMID:15537664
- Nxn: (TS28, knock-in reporter) PMID:24194600
- Oat: (TS22, RNA in situ) PMID:14681479
- Oaz1: (TS28, RT-PCR)
- Ocln: (TS28, RT-PCR)
- Odc1: (TS22, RNA in situ) PMID:14681479; (TS28, knock-in reporter) PMID:24194600
- Ogdh: (TS22, RNA in situ) PMID:17626619; (TS22, RNA in situ) PMID:14681479
- Ogn: (TS28, knock-in reporter) PMID:24194600
- Oip5os1 (Opa interacting protein 5, opposite strand 1): (TS28, RT-PCR) PMID:29887379
- Olr1: (TS28, RT-PCR) PMID:18474940
- Omp: (TS28, RT-PCR)
- Opn1sw: (TS28, RT-PCR)
- Oprd1: (TS28, RT-PCR)
- Oprl1: (TS28, RT-PCR)
- Optn: (TS22, RNA in situ) PMID:17953485; (TS22, RNA in situ) PMID:14681479
- Orai1: (TS28, knock-in reporter) PMID:24194600
- Osbpl6: (TS23, RNA in situ) PMID:21267068
- Otop1: (TS28, RT-PCR) PMID:12651873
- Otub1: (TS28, knock-in reporter) PMID:24194600
- Otud4: (TS28, knock-in reporter) PMID:24194600
- Otud6b: (TS28, knock-in reporter) PMID:24194600
- Ovol1 (ovo like zinc finger 1): (TS28, knock-in reporter) PMID:24194600
- P2rx4 (purinergic receptor P2X, ligand-gated ion channel 4): (TS28, knock-in reporter) PMID:24194600
- P2ry1: (TS28, RT-PCR)
- P3h4: (TS22, RNA in situ) PMID:14681479
- Pafah1b1: (TS22, RNA in situ) PMID:14681479
- Pafah1b2: (TS28, RT-PCR)
- Pafah1b3: (TS28, RT-PCR)
- Pakap: (TS23, RNA in situ) PMID:21267068
- Palb2: (TS28, knock-in reporter) PMID:24194600
- Pank1: (TS22, RNA in situ) PMID:14681479
- Pank3: (TS28, knock-in reporter) PMID:24194600
- Paox: (TS28, RT-PCR) PMID:12660232
- Papola: (TS22, RNA in situ) PMID:14681479
- Pappa2: (TS23, RNA in situ) PMID:21267068
- Paqr7: (TS28, knock-in reporter) PMID:24194600
- Pard3: (TS28, knock-in reporter) PMID:24194600
- Pard6a: (TS28, RT-PCR) PMID:15537664; (TS27, RT-PCR) PMID:15537664; 1 more
- Parg: (TS28, knock-in reporter) PMID:24194600
- Parp11: (TS28, knock-in reporter) PMID:24194600
- Parp16: (TS28, knock-in reporter) PMID:24194600
- Parp8: (TS28, knock-in reporter) PMID:24194600
- Parpbp: (TS28, knock-in reporter) PMID:24194600
- Pars2: (TS22, RNA in situ) PMID:14681479
- Patz1: (TS28, knock-in reporter) PMID:24194600
- Pawr: (TS28, knock-in reporter) PMID:24194600
- Pax6: (TS22, RNA in situ) PMID:17953485
- Paxbp1: (TS22, RNA in situ) PMID:14681479; (TS22, RNA in situ) PMID:12466854
- Pbk: (TS23, RNA in situ) PMID:21267068; (TS22, RNA in situ) PMID:14681479
- Pbx3: (TS22, RNA in situ) PMID:16434237; (TS28, knock-in reporter) PMID:24194600; 1 more
- Pcbp3: (TS22, RNA in situ) PMID:14681479
- Pccb: (TS28, knock-in reporter) PMID:24194600
- Pcdh17: (TS22, RNA in situ) PMID:14681479
- Pcdh18: (TS28, knock-in reporter) PMID:24194600
- Pcdha: (TS22, RNA in situ) PMID:14681479
- Pcgf1: (TS28, knock-in reporter) PMID:24194600; (TS21, RNA in situ) PMID:11287196
- Pcgf2: (TS28, knock-in reporter) PMID:24194600
- Pck2: (TS22, RNA in situ) PMID:14681479
- Pcna: (TS25, immunohistochemistry) PMID:16920405; (TS26, immunohistochemistry) PMID:10357937; 4 more
- Pcnx3: (TS28, knock-in reporter) PMID:24194600
- Pcolce: (TS23, RNA in situ) PMID:12393877
- Pcp4: (TS22, RNA in situ) PMID:14681479
- Pcp4l1: (TS28, knock-in reporter) PMID:24194600
- Pcsk1n: (TS22, RNA in situ) PMID:14681479
- Pcsk5: (TS28, knock-in reporter) PMID:24194600; (TS28, RT-PCR) PMID:16354705; 1 more
- Pcsk6: (TS23, RNA in situ) PMID:21267068
- Pcx: (TS23, RNA in situ) PMID:21267068; (TS28, knock-in reporter) PMID:24194600; 1 more
- Pcyt1a: (TS28, RT-PCR) PMID:12842190
- Pcyt1b (phosphate cytidylyltransferase 1, choline, beta isoform): (TS28, RT-PCR) PMID:12842190
- Pcyt2 (phosphate cytidylyltransferase 2, ethanolamine): (TS22, RNA in situ) PMID:14681479
- Pdcd10: (TS22, RNA in situ) PMID:16455310
- Pde11a: (TS28, immunohistochemistry) PMID:33127481; (TS28, RT-PCR) PMID:33127481
- Pde1a: (TS22, RNA in situ) PMID:14681479
- Pde1b: (TS28, RT-PCR)
- Pde2a: (TS28, immunohistochemistry) PMID:19506089; (TS22, RNA in situ) PMID:14681479
- Pde3a: (TS22, RNA in situ) PMID:14681479
- Pde4dip: (TS28, knock-in reporter) PMID:24194600
- Pde5a: (TS22, RNA in situ) PMID:14681479
- Pde6d: (TS22, RNA in situ) PMID:14681479
- Pde7a: (TS22, RNA in situ) PMID:14681479
- Pde8a: (TS28, knock-in reporter) PMID:24194600
- Pde8b: (TS23, RNA in situ) PMID:21267068; (TS22, RNA in situ) PMID:14681479
- Pde9a (phosphodiesterase 9A): (TS22, RNA in situ) PMID:14681479
- Pdgfa: (TS25, knock-in reporter) PMID:25166724; (TS28, knock-in reporter) PMID:25166724; 3 more
- Pdgfc: (TS24, immunohistochemistry) PMID:11744381
- Pdgfra: (TS27, RT-PCR) PMID:30654933; (TS28, RT-PCR) PMID:30654933; 1 more
- Pdgfrb: (TS28, knock-in reporter) PMID:24194600
- Pdhb: (TS22, RNA in situ) PMID:14681479
- Pdhx: (TS22, RNA in situ) PMID:14681479
- Pdia3: (TS28, RT-PCR)
- Pdk1: (TS22, RNA in situ) PMID:14681479
- Pdk3: (TS22, RNA in situ) PMID:14681479
- Pdk4: (TS28, RT-PCR) PMID:22154759; (TS27, RT-PCR) PMID:22154759; 1 more
- Pdpn (podoplanin): (TS28, knock-in reporter) PMID:24194600
- Pdss2: (TS28, knock-in reporter) PMID:24194600
- Pdxk: (TS22, RNA in situ) PMID:14681479
- Pdzd8: (TS28, knock-in reporter) PMID:24194600
- Penk: (TS28, RT-PCR); (TS22, RNA in situ) PMID:14681479
- Pepd: (TS28, RT-PCR)
- Per2: (TS23, RNA in situ) PMID:21267068; (TS22, RNA in situ) PMID:14681479
- Pes1: (TS28, knock-in reporter) PMID:24194600
- Pfdn6: (TS28, knock-in reporter) PMID:24194600
- Pfkfb4: (TS28, knock-in reporter) PMID:24194600
- Pfkl: (TS22, RNA in situ) PMID:17626619; (TS22, RNA in situ) PMID:14681479
- Pfkm: (TS22, RNA in situ) PMID:17626619
- Pfkp: (TS22, RNA in situ) PMID:14681479; (TS22, RNA in situ) PMID:17626619
- Pgam1: (TS22, RNA in situ) PMID:14681479; (TS22, RNA in situ) PMID:17626619
- Pgam2: (TS22, RNA in situ) PMID:17626619; (TS22, RNA in situ) PMID:14681479
- Pgd: (TS23, RNA in situ) PMID:21267068; (TS22, RNA in situ) PMID:14681479
- Pgk1: (TS22, RNA in situ) PMID:17626619
- Pglyrp3: (TS22, RNA in situ) PMID:14681479
- Pgrmc1 (progesterone receptor membrane component 1): (TS22, RNA in situ) PMID:14681479
- Phaf1: (TS27, RT-PCR) PMID:15537664; (TS28, RT-PCR) PMID:15537664
- Phc3: (TS28, knock-in reporter) PMID:24194600
- Phgdh: (TS22, RNA in situ) PMID:14681479
- Phka2: (TS28, knock-in reporter) PMID:24194600
- Phkg2: (TS28, knock-in reporter) PMID:24194600
- Phox2a (paired-like homeobox 2a): (TS24, RNA in situ) PMID:15733675; (TS21, immunohistochemistry) PMID:10357937; 6 more
- Phox2b: (TS21, RNA in situ) PMID:17017126; (TS22, RNA in situ) PMID:15733675; 2 more
- Phpt1: (TS28, knock-in reporter) PMID:24194600
- Phtf1 (putative homeodomain transcription factor 1): (TS28, knock-in reporter) PMID:24194600
- Phyh: (TS22, RNA in situ) PMID:14681479
- Pi4ka: (TS28, knock-in reporter) PMID:24194600
- Pibf1: (TS28, knock-in reporter) PMID:24194600
- Pigh: (TS28, knock-in reporter) PMID:24194600
- Pigq: (TS28, knock-in reporter) PMID:24194600
- Pink1: (TS28, knock-in reporter) PMID:24194600
- Pip4k2c: (TS28, knock-in reporter) PMID:24194600
- Pip5k1a (phosphatidylinositol-4-phosphate 5-kinase, type 1 alpha): (TS22, RNA in situ) PMID:14681479
- Pip5k1c: (TS28, knock-in reporter) PMID:24194600
- Pisd: (TS22, RNA in situ) PMID:14681479
- Pitrm1: (TS23, RNA in situ) PMID:21267068; (TS28, RT-PCR) PMID:19877269
- Pitx2 (paired-like homeodomain transcription factor 2): (TS22, RNA in situ) PMID:14681479
- Pkd1: (TS28, knock-in reporter) PMID:24194600
- Pkd2: (TS23, RNA in situ) PMID:10781953
- Pkia: (TS28, RT-PCR)
- Pklr: (TS22, RNA in situ) PMID:17626619; (TS22, RNA in situ) PMID:14681479
- Pkm: (TS22, RNA in situ) PMID:17626619; (TS22, RNA in situ) PMID:14681479
- Pkn1: (TS28, knock-in reporter) PMID:24194600
- Pknox1: (TS22, RNA in situ) PMID:12466854
- Pkp4: (TS28, knock-in reporter) PMID:24194600
- Pla1a: (TS22, RNA in situ) PMID:14681479
- Pla2g12a: (TS22, RNA in situ) PMID:14681479
- Pla2g15: (TS28, RT-PCR) PMID:15537664; (TS27, RT-PCR) PMID:15537664
- Pla2g2c: (TS28, RT-PCR)
- Pla2g2f: (TS22, RNA in situ) PMID:14681479; (TS22, RNA in situ) PMID:17626619
- Pla2g4a: (TS22, RNA in situ) PMID:14681479
- Pla2g4e (phospholipase A2, group IVE): (TS22, RNA in situ) PMID:14681479
- Pla2g5: (TS22, RNA in situ) PMID:14681479
- Plcb1: (TS22, RNA in situ) PMID:14681479; (TS28, RT-PCR)
- Plcb3: (TS22, RNA in situ) PMID:14681479
- Plcb4 (phospholipase C, beta 4): (TS22, RNA in situ) PMID:14681479; (TS28, knock-in reporter) PMID:24194600
- Plcd3: (TS22, RNA in situ) PMID:14681479
- Plcg1: (TS28, RT-PCR)
- Plcl2: (TS22, RNA in situ) PMID:14681479
- Pld1: (TS22, RNA in situ) PMID:14681479
- Plekha3: (TS28, knock-in reporter) PMID:24194600
- Plin4: (TS28, knock-in reporter) PMID:24194600
- Plk4: (TS28, RT-PCR)
- Pln: (TS22, RNA in situ) PMID:14681479
- Plod1: (TS22, RNA in situ) PMID:14681479
- Plod2: (TS22, RNA in situ) PMID:14681479
- Plpp1: (TS22, RNA in situ) PMID:14681479
- Plpp3: (TS28, knock-in reporter) PMID:24194600
- Plxna3: (TS22, RNA in situ) PMID:14681479
- Plxnb1: (TS22, RNA in situ) PMID:14681479
- Pmel: (TS22, RNA in situ) PMID:14681479
- Pmepa1 (prostate transmembrane protein, androgen induced 1): (TS28, knock-in reporter) PMID:24194600
- Pml: (TS28, RT-PCR)
- Pmpcb: (TS28, knock-in reporter) PMID:24194600
- Pms1: (TS28, knock-in reporter) PMID:24194600
- Pnmt: (TS22, RNA in situ) PMID:14681479; (TS22, RNA in situ) PMID:11784869; 5 more
- Pnoc: (TS28, RT-PCR)
- Pnpo: (TS22, RNA in situ) PMID:14681479
- Pofut2: (TS22, RNA in situ) PMID:14681479; (TS22, RNA in situ) PMID:12466854
- Pold1: (TS22, RNA in situ) PMID:14681479
- Pold2: (TS28, knock-in reporter) PMID:24194600
- Polk: (TS28, northern) PMID:12509270
- Polr1a: (TS28, knock-in reporter) PMID:24194600
- Polr1c: (TS22, RNA in situ) PMID:14681479
- Polr1d: (TS22, RNA in situ) PMID:14681479
- Polr1g: (TS28, knock-in reporter) PMID:24194600
- Polr2b: (TS22, RNA in situ) PMID:14681479
- Polr2h (polymerase (RNA) II (DNA directed) polypeptide H): (TS28, knock-in reporter) PMID:24194600
- Pom121: (TS28, knock-in reporter) PMID:24194600
- Pomc: (TS25, immunohistochemistry) PMID:29316344; (TS28, RT-PCR) PMID:21050473
- Pon1: (TS28, RT-PCR)
- Pon2: (TS28, RT-PCR)
- Pon3: (TS28, RT-PCR)
- Por: (TS23, RT-PCR) PMID:7588219; (TS22, RT-PCR) PMID:7588219; 2 more
- Postn: (TS28, knock-in reporter) PMID:24194600
- Pou2af1: (TS28, RT-PCR)
- Ppara: (TS25, RT-PCR) PMID:22154759; (TS28, RT-PCR) PMID:22154759; 1 more
- Ppard: (TS25, RT-PCR) PMID:22154759; (TS28, RT-PCR) PMID:22154759; 2 more
- Pparg: (TS25, RT-PCR) PMID:22154759; (TS27, RT-PCR) PMID:22154759; 1 more
- Ppfia2: (TS28, knock-in reporter) PMID:24194600
- Ppm1d: (TS28, RT-PCR) PMID:10756097
- Ppm1f: (TS28, RT-PCR); (TS28, knock-in reporter)
- Ppm1g: (TS28, RT-PCR); (TS28, knock-in reporter)
- Ppox: (TS28, RT-PCR)
- Ppp1r11: (TS28, RT-PCR) PMID:17342733
- Ppp1r26: (TS28, knock-in reporter) PMID:24194600
- Ppp1r35: (TS28, knock-in reporter) PMID:24194600
- Ppp1r8: (TS23, RNA in situ) PMID:21267068
- Ppp1r9b: (TS28, knock-in reporter) PMID:24194600
- Ppp2cb: (TS28, knock-in reporter) PMID:24194600
- Ppp3ca: (TS23, RNA in situ) PMID:21267068
- Ppp4r2: (TS28, knock-in reporter) PMID:24194600
- Ppp6r2 (protein phosphatase 6, regulatory subunit 2): (TS28, knock-in reporter) PMID:24194600
- Ppt1: (TS22, RNA in situ) PMID:14681479
- Pptc7: (TS28, knock-in reporter) PMID:24194600
- Prc1: (TS22, RNA in situ) PMID:14681479
- Prdm16: (TS22, RNA in situ) PMID:19853285
- Prdm4: (TS28, knock-in reporter) PMID:24194600
- Prdm9: (TS21, immunohistochemistry) PMID:32000999
- Prdx1 (peroxiredoxin 1): (TS22, RNA in situ) PMID:14681479
- Prdx2: (TS28, RT-PCR)
- Prdx3: (TS23, RNA in situ) PMID:21267068; (TS28, RT-PCR); 1 more
- Prelp: (TS28, knock-in reporter) PMID:24194600
- Prickle1: (TS28, RT-PCR) PMID:17868671
- Prickle2: (TS28, RT-PCR) PMID:17868671
- Prim1: (TS22, RNA in situ) PMID:14681479
- Prim2: (TS22, RNA in situ) PMID:14681479
- Primpol: (TS28, knock-in reporter) PMID:24194600
- Prkab1: (TS28, knock-in reporter) PMID:24194600
- Prkaca: (TS28, RT-PCR)
- Prkacb: (TS28, RT-PCR)
- Prkar1b: (TS28, RT-PCR); (TS22, RNA in situ) PMID:14681479
- Prkar2a: (TS28, RT-PCR)
- Prkar2b: (TS23, RNA in situ) PMID:21267068
- Prkca: (TS28, RT-PCR)
- Prkcd: (TS28, RT-PCR)
- Prkcg: (TS28, RT-PCR)
- Prkch: (TS28, RT-PCR)
- Prkcq: (TS28, RT-PCR)
- Prkcsh: (TS28, knock-in reporter) PMID:24194600
- Prkcz: (TS28, RT-PCR); (TS22, RNA in situ) PMID:14681479
- Prkd1: (TS28, RT-PCR); (TS26, RNA in situ) PMID:16377259
- Prkg1: (TS28, knock-in reporter) PMID:24194600
- Prkx: (TS24, immunohistochemistry) PMID:15879576
- Prlr: (TS23, RNA in situ) PMID:21267068; (TS26, RT-PCR) PMID:8766947; 2 more
- Prmt2: (TS22, RNA in situ) PMID:14681479
- Prpf18: (TS28, knock-in reporter) PMID:24194600
- Prpf6: (TS28, knock-in reporter) PMID:24194600
- Prph: (TS26, immunohistochemistry) PMID:10357937
- Prr15l: (TS28, knock-in reporter) PMID:24194600
- Prrx1: (TS22, RNA in situ) PMID:14681479
- Prss12: (TS28, RT-PCR)
- Prss8: (TS28, RT-PCR) PMID:20152175
- Prune1: (TS28, knock-in reporter) PMID:24194600
- Psap: (TS22, RNA in situ) PMID:14681479; (TS28, RT-PCR)
- Psat1: (TS22, RNA in situ) PMID:14681479
- Psen1: (TS28, RT-PCR); (TS28, knock-in reporter) PMID:24194600
- Pskh1: (TS28, RT-PCR) PMID:15537664; (TS27, RT-PCR) PMID:15537664; 1 more
- Psmb10: (TS28, RT-PCR) PMID:15537664; (TS27, RT-PCR) PMID:15537664
- Psmc1: (TS28, RT-PCR)
- Psmc3: (TS22, RNA in situ) PMID:14681479
- Psmc6: (TS28, knock-in reporter) PMID:24194600
- Psmd12: (TS23, RNA in situ) PMID:21267068
- Psmd5: (TS28, knock-in reporter) PMID:24194600
- Psme1: (TS28, knock-in reporter) PMID:24194600
- Psmg1: (TS22, RNA in situ) PMID:12466854
- Ptcd3: (TS28, knock-in reporter) PMID:24194600
- Ptch2: (TS28, knock-in reporter) PMID:24194600; (TS28, knock-in reporter); 1 more
- Ptgdr: (TS28, RT-PCR)
- Ptger1: (TS28, RT-PCR)
- Ptger2: (TS28, RT-PCR)
- Ptger3: (TS28, RT-PCR)
- Ptges: (TS22, RNA in situ) PMID:14681479
- Ptgir (prostaglandin I receptor (IP)): (TS28, RT-PCR)
- Ptk2 (PTK2 protein tyrosine kinase 2): (TS28, RT-PCR)
- Ptma: (TS28, knock-in reporter) PMID:24194600
- Ptms: (TS28, knock-in reporter) PMID:24194600
- Ptn: (TS28, RT-PCR); (TS22, immunohistochemistry) PMID:7867507
- Ptp4a1: (TS26, RNA in situ) PMID:10194868; (TS21, RNA in situ) PMID:10194868; 2 more
- Ptpdc1: (TS28, knock-in reporter) PMID:24194600
- Ptpn11: (TS28, RT-PCR)
- Ptpn18: (TS28, RT-PCR)
- Ptpn4: (TS28, RT-PCR) PMID:19107198
- Ptpra: (TS23, immunohistochemistry) PMID:8887319; (TS21, immunohistochemistry) PMID:8887319; 2 more
- Ptprf: (TS22, RNA in situ) PMID:9784606
- Ptprm: (TS22, RNA in situ) PMID:14681479
- Ptpro: (TS28, RT-PCR)
- Ptprs: (TS28, knock-in reporter) PMID:24194600; (TS24, RNA in situ) PMID:15226823
- Ptpru: (TS22, RNA in situ) PMID:14681479; (TS28, knock-in reporter) PMID:24194600
- Pts: (TS28, knock-in reporter) PMID:24194600
- Pttg1ip: (TS22, RNA in situ) PMID:12466854
- Pum2: (TS28, knock-in reporter) PMID:24194600
- Pvalb: (TS28, RT-PCR)
- Pwp2: (TS22, RNA in situ) PMID:12466854
- Pygo2: (TS28, knock-in reporter) PMID:24194600
- Qars1: (TS22, RNA in situ) PMID:14681479
- Qsox1 (quiescin Q6 sulfhydryl oxidase 1): (TS24, immunohistochemistry) PMID:18034316; (TS21, immunohistochemistry) PMID:18034316; 1 more
- R3hcc1l (R3H domain and coiled-coil containing 1 like): (TS28, knock-in reporter) PMID:24194600
- R3hdm1: (TS28, knock-in reporter) PMID:24194600
- Rab11a: (TS28, knock-in reporter) PMID:24194600
- Rab11fip5: (TS28, knock-in reporter) PMID:24194600
- Rab23 (RAB23, member RAS oncogene family): (TS28, knock-in reporter) PMID:24194600
- Rab24 (RAB24, member RAS oncogene family): (TS28, knock-in reporter) PMID:24194600
- Rab34: (TS28, knock-in reporter) PMID:24194600
- Rab36: (TS28, knock-in reporter) PMID:24194600
- Rab3c: (TS28, knock-in reporter) PMID:24194600
- Rab3ip: (TS28, knock-in reporter) PMID:24194600
- Rab40c: (TS28, knock-in reporter) PMID:24194600
- Rab43: (TS28, knock-in reporter) PMID:24194600
- Rab4a: (TS28, knock-in reporter) PMID:24194600
- Rab5if: (TS23, RNA in situ) PMID:21267068
- Rabac1: (TS28, knock-in reporter) PMID:24194600
- Rabl2: (TS28, knock-in reporter) PMID:24194600
- Rabl6: (TS28, knock-in reporter) PMID:24194600
- Rad1: (TS28, knock-in reporter) PMID:24194600
- Rad21: (TS28, RT-PCR)
- Rad54b: (TS22, RNA in situ) PMID:14681479
- Raf1 (Raf1 proto-oncogene, serine/threonine kinase): (TS28, northern) PMID:1690378
- Ramp1: (TS28, knock-in reporter) PMID:24194600
- Ranbp10: (TS27, RT-PCR) PMID:15537664; (TS28, RT-PCR) PMID:15537664
- Ranbp2: (TS28, knock-in reporter) PMID:24194600
- Rap2b: (TS28, knock-in reporter) PMID:24194600
- Rapgef1: (TS28, knock-in reporter) PMID:24194600
- Rapgef4: (TS23, RNA in situ) PMID:21267068
- Rara: (TS28, northern) PMID:2544807; (TS28, RT-PCR)
- Rarb: (TS28, northern) PMID:2544807
- Rarg: (TS28, northern) PMID:2544807; (TS28, RT-PCR)
- Rars1: (TS22, RNA in situ) PMID:14681479
- Rasa1: (TS28, knock-in reporter) PMID:24194600
- Rasa3: (TS28, knock-in reporter) PMID:24194600
- Rasd1 (RAS, dexamethasone-induced 1): (TS28, knock-in reporter) PMID:24194600
- Rassf10: (TS26, RT-PCR) PMID:32047266; (TS27, RT-PCR) PMID:32047266; 1 more
- Rassf8: (TS28, knock-in reporter) PMID:24194600
- Rbl2: (TS28, knock-in reporter) PMID:24194600
- Rbm22: (TS28, knock-in reporter) PMID:24194600
- Rbm34: (TS28, knock-in reporter) PMID:24194600
- Rbm47: (TS23, RNA in situ) PMID:21267068
- Rbm4b: (TS28, knock-in reporter) PMID:24194600
- Rbms1: (TS28, knock-in reporter) PMID:24194600
- Rbpms2: (TS28, RT-PCR) PMID:17431699
- Rcc2: (TS28, knock-in reporter) PMID:24194600
- Rdx: (TS28, knock-in reporter) PMID:24194600
- Rec8 (REC8 meiotic recombination protein): (TS28, knock-in reporter) PMID:24194600
- Reln (reelin): (TS22, RNA in situ) PMID:14681479
- Ren1: (TS23, RNA in situ) PMID:21267068
- Rer1: (TS28, knock-in reporter) PMID:24194600
- Resp18: (TS28, RT-PCR) PMID:21104147; (TS28, knock-in reporter) PMID:24194600
- Rest: (TS21, RNA in situ) PMID:7871435
- Ret (ret proto-oncogene): (TS21, RNA in situ) PMID:12591599; (TS28, RT-PCR); 3 more
- Retreg1: (TS28, northern) PMID:19838196
- Retreg2: (TS28, northern) PMID:19838196
- Retreg3: (TS28, northern) PMID:19838196
- Retsat: (TS28, knock-in reporter) PMID:24194600
- Rev3l: (TS28, knock-in reporter) PMID:24194600
- Rexo2: (TS28, knock-in reporter) PMID:24194600
- Rexo4: (TS28, knock-in reporter) PMID:24194600
- Rfc1: (TS28, knock-in reporter) PMID:24194600
- Rft1: (TS28, knock-in reporter) PMID:24194600
- Rfx7: (TS28, knock-in reporter) PMID:24194600; (TS22, RNA in situ) PMID:14681479
- Rgl2: (TS28, RT-PCR)
- Rgp1: (TS28, knock-in reporter) PMID:24194600
- Rgs2: (TS23, RNA in situ) PMID:21267068; (TS28, RT-PCR)
- Rgs4: (TS23, RNA in situ) PMID:21267068; (TS28, knock-in reporter); 1 more
- Rgs5 (regulator of G-protein signaling 5): (TS28, RT-PCR); (TS28, knock-in reporter) PMID:24194600; 1 more
- Rhbdf1: (TS28, knock-in reporter) PMID:24194600
- Rhod: (TS28, RT-PCR)
- Rian: (TS23, RNA in situ) PMID:21855964
- Ric8a: (TS28, knock-in reporter) PMID:24194600; (TS28, RT-PCR) PMID:17431699
- Ric8b: (TS28, knock-in reporter) PMID:24194600
- Rida: (TS28, RT-PCR)
- Riiad1: (TS28, knock-in reporter) PMID:24194600
- Rilpl2: (TS28, knock-in reporter) PMID:24194600
- Rimkla (ribosomal modification protein rimK-like family member A): (TS28, northern) PMID:21454531
- Rims3: (TS28, knock-in reporter) PMID:24194600
- Rin3: (TS28, knock-in reporter) PMID:24194600
- Rint1: (TS28, knock-in reporter) PMID:24194600
- Riok2: (TS28, knock-in reporter) PMID:24194600
- Ripor1: (TS28, RT-PCR) PMID:15537664; (TS27, RT-PCR) PMID:15537664
- Ripply3: (TS22, RNA in situ) PMID:12466854
- Rmc1: (TS23, RNA in situ) PMID:21267068
- Rmdn2: (TS23, RNA in situ) PMID:21267068
- Rmp64: (TS28, knock-in reporter) PMID:24194600
- Rnaset2a: (TS23, RNA in situ) PMID:21267068; (TS22, RNA in situ) PMID:14681479
- Rnaset2b: (TS22, RNA in situ) PMID:14681479; (TS23, RNA in situ) PMID:21267068; 1 more
- Rnf10: (TS28, knock-in reporter) PMID:24194600
- Rnf112: (TS28, knock-in reporter) PMID:24194600
- Rnf128: (TS22, RNA in situ) PMID:14681479
- Rnf13: (TS28, knock-in reporter) PMID:24194600
- Rnf149: (TS22, RNA in situ) PMID:14681479
- Rnf181: (TS23, RNA in situ) PMID:21267068
- Rnf20: (TS28, knock-in reporter) PMID:24194600
- Rnf217: (TS23, RNA in situ) PMID:21267068
- Rnf25: (TS28, knock-in reporter) PMID:24194600
- Rnf31: (TS28, knock-in reporter) PMID:24194600
- Rnmt: (TS28, knock-in reporter) PMID:24194600
- Robo1: (TS23, RNA in situ) PMID:21267068
- Ror2: (TS22, RNA in situ) PMID:19785987
- Rora: (TS28, RT-PCR)
- Rp9: (TS28, knock-in reporter) PMID:24194600
- Rpl7l1: (TS28, knock-in reporter) PMID:24194600
- Rpp14: (TS22, RNA in situ) PMID:14681479
- Rpp25: (TS22, RNA in situ) PMID:14681479
- Rps29: (TS28, RT-PCR)
- Rps4x: (TS28, RT-PCR)
- Rps6ka2: (TS22, RNA in situ) PMID:14681479
- Rpsa: (TS28, RT-PCR)
- Rptor: (TS28, knock-in reporter) PMID:24194600
- Rras: (TS28, RT-PCR)
- Rras2: (TS28, RT-PCR) PMID:22535521
- Rrm1: (TS28, knock-in reporter) PMID:24194600; (TS22, RNA in situ) PMID:14681479
- Rrp1b: (TS22, RNA in situ) PMID:12466854
- Rrp8: (TS28, knock-in reporter) PMID:24194600
- Rrs1: (TS23, RNA in situ) PMID:21267068
- Rsph9: (TS28, knock-in reporter) PMID:24194600
- Rspo1: (TS23, RNA in situ) PMID:21267068
- Rspo3: (TS23, RNA in situ) PMID:21267068
- Rtkn: (TS28, RT-PCR)
- Rtn2: (TS22, RNA in situ) PMID:14681479
- Rtn4ip1: (TS28, knock-in reporter) PMID:24194600
- Rtraf: (TS28, knock-in reporter) PMID:24194600
- Rufy3: (TS28, knock-in reporter) PMID:24194600
- Rundc3a: (TS28, knock-in reporter) PMID:24194600
- Runx2: (TS22, RNA in situ) PMID:14681479
- Rxra: (TS24, RNA in situ) PMID:8199055
- Ryk: (TS28, RT-PCR); (TS22, RNA in situ) PMID:14681479
- Ryr1: (TS28, knock-in reporter) PMID:24194600
- Ryr2: (TS28, knock-in reporter) PMID:24194600
- S100a10: (TS22, RNA in situ) PMID:14681479
- S100a4 (S100 calcium binding protein A4): (TS21, RNA in situ) PMID:7615639
- S100b: (TS22, RNA in situ) PMID:14681479
- S1pr4: (TS28, RT-PCR)
- Saa2 (serum amyloid A 2): (TS22, immunohistochemistry) PMID:19321596
- Sacm1l: (TS28, knock-in reporter) PMID:24194600
- Samd9l: (TS28, knock-in reporter) PMID:24194600; (TS28, RT-PCR) PMID:21412262
- Sars1: (TS28, knock-in reporter) PMID:24194600
- Sart1: (TS28, knock-in reporter) PMID:24194600
- Sat1: (TS22, RNA in situ) PMID:14681479
- Satb1: (TS28, knock-in reporter) PMID:24194600; (TS22, RNA in situ) PMID:14681479
- Scaf4: (TS22, RNA in situ) PMID:12466854
- Scamp5: (TS28, knock-in reporter) PMID:24194600
- Scarb1: (TS28, RT-PCR) PMID:15265030; (TS28, RT-PCR) PMID:16971476; 4 more
- Scd2: (TS22, RNA in situ) PMID:14681479
- Scd3: (TS23, RNA in situ) PMID:21267068
- Scg2: (TS26, immunohistochemistry) PMID:10357937; (TS23, RNA in situ) PMID:21267068; 3 more
- Scg3: (TS23, RNA in situ) PMID:21267068; (TS28, RT-PCR)
- Scin: (TS28, western) PMID:9819354
- Scn9a: (TS28, RT-PCR)
- Scx: (TS26, RNA in situ) PMID:17497702
- Sdc2: (TS21, immunohistochemistry) PMID:8187643
- Sdc4 (syndecan 4): (TS28, knock-in reporter) PMID:24194600
- Sdf4: (TS28, RT-PCR)
- Sdha: (TS28, knock-in reporter) PMID:24194600; (TS22, RNA in situ) PMID:17626619; 1 more
- Sdhb: (TS22, RNA in situ) PMID:17626619; (TS22, RNA in situ) PMID:14681479
- Sdhc: (TS22, RNA in situ) PMID:17626619; (TS22, RNA in situ) PMID:14681479; 1 more
- Sdhd: (TS22, RNA in situ) PMID:14681479; (TS22, RNA in situ) PMID:17626619
- Sec63: (TS28, knock-in reporter) PMID:24194600
- Sele: (TS28, RT-PCR)
- Sem1: (TS28, RT-PCR)
- Sema3c: (TS22, RNA in situ) PMID:14681479
- Sema4d: (TS28, knock-in reporter) PMID:24194600
- Sema5a (sema domain, seven thrombospondin repeats (type 1 and type 1-like), transmembrane domain (TM) and short cytoplasmic domain, (semaphorin) 5A): (TS28, knock-in reporter); (TS28, RT-PCR)
- Sema6c: (TS28, RT-PCR); (TS28, knock-in reporter)
- Sema7a: (TS22, RNA in situ) PMID:14681479
- Septin5: (TS28, knock-in reporter) PMID:24194600; (TS22, RNA in situ) PMID:14681479
- Septin7 (septin 7): (TS22, RNA in situ) PMID:14681479
- Serf2: (TS28, knock-in reporter) PMID:24194600
- Serpinb2: (TS28, RT-PCR) PMID:8902998
- Serpinb6a (serine (or cysteine) peptidase inhibitor, clade B, member 6a): (TS23, RNA in situ) PMID:21267068
- Serpinb6b: (TS23, RNA in situ) PMID:21267068
- Sertad4b: (TS22, RNA in situ) PMID:14681479; (TS28, knock-in reporter) PMID:24194600
- Sesn1 (sestrin 1): (TS28, knock-in reporter) PMID:24194600
- Setd4: (TS22, RNA in situ) PMID:12466854
- Setd5: (TS22, RNA in situ) PMID:14681479
- Setd6: (TS28, knock-in reporter) PMID:24194600
- Setmar: (TS22, RNA in situ) PMID:14681479
- Sf3b1: (TS28, northern) PMID:11252167
- Sfn: (TS22, RNA in situ) PMID:14681479
- Sfrp1: (TS23, RNA in situ) PMID:21267068; (TS22, RNA in situ) PMID:14681479
- Sfxn1: (TS28, knock-in reporter) PMID:24194600
- Sfxn5: (TS28, knock-in reporter) PMID:24194600
- Sgk1: (TS23, RNA in situ) PMID:21267068; (TS24, RNA in situ) PMID:11335130
- Sgpl1: (TS28, knock-in reporter) PMID:24194600
- Sgpp1: (TS22, RNA in situ) PMID:14681479
- Sgta: (TS28, knock-in reporter) PMID:24194600
- Sh3gl2: (TS22, RNA in situ) PMID:10816441
- Sh3gl3: (TS22, RNA in situ) PMID:10816441
- Shc3: (TS28, RT-PCR)
- Shc4: (TS22, immunohistochemistry) PMID:21117147; (TS23, immunohistochemistry) PMID:21117147
- Shf: (TS28, knock-in reporter) PMID:24194600
- Shh: (TS21, RNA in situ) PMID:19842175; (TS22, RNA in situ) PMID:14681479; 1 more
- Shmt1: (TS28, knock-in reporter) PMID:24194600
- Sik1: (TS28, knock-in reporter) PMID:24194600; (TS22, RNA in situ) PMID:14681479
